Organism: Mus musculus
Source: Gene Ontology annotations
Aspect: molecular function
Evidence codes: IBA biological aspect of ancestor; IDA direct assay; IEA electronic annotation; IMP mutant phenotype; ISO sequence orthology; ISS sequence or structural similarity

Genes annotated directly (16):
- Nup93 (nucleoporin 93): enables, IEA; ISS; IBA; ISO
- Pom121l2 (POM121 transmembrane nucleoporin like 2): enables, IBA
- Ndc1 (NDC1 transmembrane nucleoporin): enables, IEA; ISO
- Nup85 (nucleoporin 85): enables, IBA
- Nup133 (nucleoporin 133): enables, IEA; IBA; ISO; ISS PMID:11684705
- Nup153 (nucleoporin 153): enables, IBA; IEA; ISO
- Nup160 (nucleoporin 160): enables, IDA PMID:11684705; IBA; ISO
- Nup98 (nucleoporin 98): enables, IEA; IBA; ISO
- Pom121: enables, IBA; ISO
- Nup58 (nucleoporin 58): enables, IEA; IBA; ISO
- Nup214 (nucleoporin 214): enables, IMP (occurs in epiblast cell) PMID:8896451; IBA
- Nup107 (nucleoporin 107): enables, IEA; ISS; IBA; ISO
- Nup54 (nucleoporin 54): enables, IBA; ISO
- Nup88 (nucleoporin 88): enables, IEA
- Tpr (translocated promoter region, nuclear basket protein): enables, ISS; IBA; ISO
- Nup205 (nucleoporin 205): enables, ISO

Genes annotated directly: enables, IEA; IBA (5):
- Nup35 (nucleoporin 35)
- Nup155 (nucleoporin 155)
- Nup62cl (nucleoporin 62 C-terminal like)
- Nup62 (nucleoporin 62)
- Nup188 (nucleoporin 188)

GO term: structural constituent of nuclear pore
The action of a molecule that contributes to the structural integrity of the nuclear pore complex, a protein-lined channel in the nuclear envelope that allows the transfer of macromolecules.
Identifier: GO:0017056
Synonyms: nucleocytoplasmic transporter activity
Parent terms: is a structural molecule activity
